Gene set: DG(15:0/0:0/18:3n6)
Species: Homo sapiens
Database: Harmonizome dataset HMDB Metabolites of Enzymes
Link: http://www.hmdb.ca/metabolites/HMDB55996
Set type: metabolite
Association: protein-metabolite associations by manual literature curation
Measurement: association by literature curation

Genes (108):
PLCB1, PNLIP, PGS1, DGKQ, ARHGEF28, CDC42BPA, PITPNM1, MYO9B, PLCG2, PLPP3, PLCE1, PRKD2, PRKCG, AKAP13, RASSF1, LIPC, GMIP, UNC13C, RAPGEF2, RASGRP4, DAGLA, CHPT1, DGKG, DGAT2L6, PRKD1,
CDC42BPB, PLCB2, ARHGEF2, PRKCA, GAL3ST1, STAC3, DGKH, SGMS1, BRAF, DGKK, DGKA, PRKD3, CDS2, CDIPT, PLCG1, PLCH1, CDC42BPG, AWAT1, ARHGAP29, KSR1, RASGRP1, TRPC6, PLCZ1, PLPP2, MOGAT1,
PLCD4, PLEKHM3, PNLIPRP2, PCYT1A, CIT, PLCD3, TRPC7, LIPF, UNC13A, ARAF, PLCD1, LIPG, RASGRP2, ROCK2, PRKCH, DGKI, PNLIPRP1, PRKCQ, PNPLA4, KSR2, PRKCZ, DEF8, PRKCE, PRKCI, PLPP1,
CEL, SGMS2, PLEKHM1, PLCB4, VAV2, TNS2, PNLIPRP3, PLCB3, PLCH2, TRPC3, MOGAT2, RAF1, VAV3, UNC13B, AWAT2, AGK, PNPLA2, DGAT2, ROCK1, DAGLB, ARHGAP45, CDS1, DGKB, PRKCD, MOGAT3,
LIPE, PNPLA3, DGAT1, DGKE, LPL, SLC27A1, DGKD, PRKCB
